NR2F1 (nuclear receptor subfamily 2 group F member 1)
Homo sapiens, ChEA3 tissue library, urinary

Content: genes co-expressed with the factor in samples of this tissue

Co-expressed genes (300):
CNTFR, ROR2, ZNF423, EFS, FBN3, SLIT1, WASF3, NR2F2, RTL5, SSBP3, ITGA8, ST8SIA2, EYA1, HOXD11, UNC5C, NCAM1, SIX2, SIX5, LYPD1, HOXC4, HOXC10, NNAT, TTC28, HOXD10, SMO,
COL9A1, UNCX, COL26A1, BMPER, PLPPR3, COL2A1, B4GALNT4, MEX3A, MEIS1, DCC, HOXA5, PKDCC, BOC, CDH20, MDK, WT1, FOXC2, ECEL1, TRIL, MFAP2, HOXC5, TEAD2, HOXC6, GDNF, SOBP,
TMEM100, REC8, PAX2, PIANP, HOXA3, BAHCC1, PLEKHG2, NFATC4, HOXD4, C1QTNF4, MEOX1, PCDHGC3, AUTS2, GPR173, MMP23B, ARHGAP33, UNC5B, TSPOAP1, EVL, ROBO2, AC009336.19, C20orf96, PTOV1, ZBTB46, HOXD9,
ZNF362, KCNH2, JUND, SMARCD3, MAGED4B, NREP, COL9A2, DPP6, SAMD11, TRABD2B, KLHL14, COL13A1, DCHS2, ELAVL4, KDM2B, DPP10, PRDX3P3, ITM2C, EFNB3, CACHD1, PCBP4, CDH24, MEIS2, LRRC4B, IL11RA,
SHD, LRRC30, HOXB5, PCDH15, EMID1, RSPO1, GPC3, TGIF2, KCNN1, ANO8, SYNGAP1, ZSCAN1, DENND5B, RP11-440D17.2, PTMS, SLC22A17, SHC2, BRSK1, FAM171A2, NAB2, ZNF516, IP6K2, DLG4, GABBR1, MATCAP1,
DGKK, CHRNA1, NEO1, SPSB4, CCDC88C, ATN1, SEPTIN6, MEST, SSBP4, ATAT1, EBF4, TRPM5, CLIP3, DISP3, DCHS1, CPXM1, DDAH2, TSC2, PCED1A, DPYSL4, AFF3, PABPN1, PRRT2, CRTC1, PLEKHG4B,
H1-10, CNTN5, MARCKSL1, CCDC74B, OBP2A, FGD1, TCF7L1, SRF, SHISA3, RP11-57G22.1, TENM4, DTX3, IL17RD, RP11-1212A22.4, CITED1, PTK7, ADGRL1, MMP23A, SPTB, NTRK2, RP11-524C21.1, BCL7A, SCX, GLI1, AKAP8L,
STOX2, OR51A9P, SHISA8, TTC24, ALDH1A2, ADAMTS10, FAIM2, SALL1, FGF17, RSPO3, MIB2, AC138969.4, LMX1B, CHRNA7, TMEM98, GAS1, PCDHB15, RCOR2, CROCC, SEMA6C, ERF, ATXN7L2, AGER, DMRT3, TMEM178A,
AMPH, MSI1, CHRND, HOXA4, EMILIN3, NPAS4, ZNF385C, HOXB6, CACNB3, ETV4, DBN1, NDN, FBXL7, EHMT2, NOVA1, NPIPA1, HOXA10, NLGN2, GPX7, HEXD, SOX12, MEX3B, MPPED1, FIZ1, GIGYF1,
DMPK, STMN1, INTS15, PACS2, NPIPP1, ADGRG2, CH17-5A7.1, CRIPTOP7, HOXA2, C2CD4C, CCDC154, FBLN7, ZSCAN18, KCNE5, LY6H, NOL4L, ADAMTS7, USP42, VSTM2B, PRR36, SCARF2, UNK, SLC32A1, CDH7, LUC7L,
KIF26B, RP11-129O7.2, COL11A2, ZNF618, DNMT3A, UBALD1, ZNF300, RAB34, ID3, CCDC8, KAT6B, ARGLU1, ADGRA2, BCL9, ZFTA, TRIM45, MMP26, GOLGA2P7, TBKBP1, LPAR2, RHPN1, HOXC9, KNDC1, ZCCHC3, IKZF4,
DACH1, RRP7BP, PLCG1, C1QTNF7, GTF2IRD1, YPEL1, CHST1, JPH4, TNFRSF25, C1QTNF3, RARA, OR7E28P, HNRNPA0, OR51A3P, SCNN1D, MLLT1, OR52R1, DCAF5, IFT140, FZD2, SPSB3, PDCD7, CACNA1H, ZNF467, HOXC8
